Disease: proteasome-associated autoinflammatory syndrome
Species: Rattus norvegicus
Database: Rat Genome Database disease ontology annotations
Description: An autoinflammatory disease that is characterized by early onset, dermatitis, dysregulation of the immune response and variable features of recurrent fever, joint contractures, lipodystrophy, hepatosplenomegaly, anemia and calcifications.
Identifier: DOID:0060913
Synonyms: proteasome-associated autoinflammatory syndromes; PROTEOSOME-ASSOCIATED AUTOINFLAMMATORY SYNDROME
Parent terms: is a autoinflammatory disease; is a lipodystrophy; is a Hereditary Autoinflammatory Diseases
Child terms with annotated genes: proteasome-associated autoinflammatory syndrome 1 (3); proteosome-associated autoinflammatory syndrome 2 (1); proteosome-associated autoinflammatory syndrome 4 (1); proteosome-associated autoinflammatory syndrome 3 (1); proteosome-associated autoinflammatory syndrome 5 (1); PROTEASOME-ASSOCIATED AUTOINFLAMMATORY SYNDROME 6 (1)
Evidence codes: ISO sequence orthology

Genes annotated directly (1):
- Psmb8 (proteasome 20S subunit beta 8): ISO from ClinVar PMID:16199547

Further genes annotated to more specific terms (6):
Pomp, Psma3, Psmb10, Psmb4, Psmb9, Psmg2
